# WDR77 (WD repeat domain 77)

Organism: Homo sapiens
Source: TransmiR v3, ChIP-seq

Level 1: binding at a predicted promoter (97):
- hsa-let-7a-1
- hsa-let-7a-3
- hsa-let-7b
- hsa-let-7d
- hsa-let-7f-1
- hsa-mir-10392
- hsa-mir-10393
- hsa-mir-10394
- hsa-mir-10399
- hsa-mir-103a-1
- hsa-mir-107
- hsa-mir-1183
- hsa-mir-12119
- hsa-mir-12130
- hsa-mir-12133
- hsa-mir-1227
- hsa-mir-1233-2
- hsa-mir-1234
- hsa-mir-1271
- hsa-mir-1284
- hsa-mir-1293
- hsa-mir-1296
- hsa-mir-1303
- hsa-mir-1843
- hsa-mir-197
- hsa-mir-2355
- hsa-mir-23a
- hsa-mir-24-2
- hsa-mir-2467
- hsa-mir-27a
- hsa-mir-30b
- hsa-mir-30d
- hsa-mir-3124
- hsa-mir-3143
- hsa-mir-3155a
- hsa-mir-3159
- hsa-mir-3184
- hsa-mir-3188
- hsa-mir-3190
- hsa-mir-3198-2
- hsa-mir-3202-1
- hsa-mir-33b
- hsa-mir-3619
- hsa-mir-3913-1
- hsa-mir-3913-2
- hsa-mir-3928
- hsa-mir-3942
- hsa-mir-4440
- hsa-mir-4441
- hsa-mir-4503
- hsa-mir-4522
- hsa-mir-4530
- hsa-mir-4638
- hsa-mir-4667
- hsa-mir-4683
- hsa-mir-4712
- hsa-mir-4716
- hsa-mir-4728
- hsa-mir-4753
- hsa-mir-4754
- hsa-mir-4757
- hsa-mir-4763
- hsa-mir-5087
- hsa-mir-5188
- hsa-mir-5191
- hsa-mir-548e
- hsa-mir-555
- hsa-mir-5584
- hsa-mir-564
- hsa-mir-5693
- hsa-mir-6073
- hsa-mir-6077
- hsa-mir-626
- hsa-mir-629
- hsa-mir-632
- hsa-mir-639
- hsa-mir-6505
- hsa-mir-651
- hsa-mir-6529
- hsa-mir-658
- hsa-mir-6737
- hsa-mir-6740
- hsa-mir-6773
- hsa-mir-6777
- hsa-mir-6787
- hsa-mir-6789
- hsa-mir-6799
- hsa-mir-6802
- hsa-mir-6803
- hsa-mir-6804
- hsa-mir-6849
- hsa-mir-7845
- hsa-mir-8075
- hsa-mir-8076
- hsa-mir-92b
- hsa-mir-939
- hsa-mir-9898

Level 2: binding at a promoter supported by high-throughput data (135):
- hsa-mir-3115
- hsa-mir-3064
- hsa-mir-6801
- hsa-mir-1256
- hsa-mir-1231
- hsa-mir-3618
- hsa-mir-593
- hsa-mir-6805
- hsa-mir-581
- hsa-mir-4444-1
- hsa-mir-1291
- hsa-mir-544b
- hsa-mir-6832
- hsa-mir-1306
- hsa-mir-3916
- hsa-mir-6781
- hsa-mir-181b-2
- hsa-mir-6856
- hsa-mir-5047
- hsa-mir-4666a
- hsa-mir-3157
- hsa-mir-7110
- hsa-mir-6826
- hsa-mir-614
- hsa-mir-7106
- hsa-mir-659
- hsa-mir-6785
- hsa-mir-16-2
- hsa-mir-6779
- hsa-mir-181a-2
- hsa-mir-940
- hsa-mir-4751
- hsa-mir-4706
- hsa-mir-425
- hsa-mir-4651
- hsa-mir-4639
- hsa-mir-6514
- hsa-mir-4680
- hsa-mir-6766
- hsa-mir-1248
- hsa-mir-6868
- hsa-mir-6515
- hsa-mir-5091
- hsa-mir-218-1
- hsa-mir-6878
- hsa-mir-3193
- hsa-mir-616
- hsa-mir-6780b
- hsa-mir-30c-1
- hsa-mir-3153
- hsa-mir-15b
- hsa-mir-30e
- hsa-mir-191
- hsa-mir-554
- hsa-mir-6741
- hsa-mir-4779
- hsa-mir-3607
- hsa-mir-6751
- hsa-mir-761
- hsa-let-7i
- hsa-mir-4449
- hsa-mir-5006
- hsa-mir-181b-1
- hsa-mir-4804
- hsa-mir-6850
- hsa-mir-5088
- hsa-mir-22
- hsa-mir-6848
- hsa-mir-2277
- hsa-mir-586
- hsa-mir-1244-1
- hsa-mir-3677
- hsa-mir-7705
- hsa-mir-4727
- hsa-mir-4771-2
- hsa-mir-1254-1
- hsa-mir-6847
- hsa-mir-1255b-2
- hsa-mir-361
- hsa-mir-21
- hsa-mir-5697
- hsa-mir-6728
- hsa-mir-636
- hsa-mir-644a
- hsa-mir-6827
- hsa-mir-1305
- hsa-mir-4459
- hsa-mir-4427
- hsa-mir-630
- hsa-mir-4646
- hsa-mir-3652
- hsa-mir-4677
- hsa-mir-612
- hsa-mir-562
- hsa-mir-6831
- hsa-mir-5089
- hsa-mir-7111
- hsa-mir-3121
- hsa-mir-2116
- hsa-mir-4504
- hsa-mir-5001
- hsa-mir-6844
- hsa-mir-4485
- hsa-mir-664a
- hsa-mir-423
- hsa-mir-762
- hsa-mir-623
- hsa-mir-320a
- hsa-mir-205
- hsa-mir-3651
- hsa-mir-4523
- hsa-mir-3122
- hsa-mir-181a-1
- hsa-mir-6755
- hsa-mir-499a
- hsa-mir-6125
- hsa-mir-6877
- hsa-mir-625
- hsa-mir-3912
- hsa-mir-5588
- hsa-mir-4738
- hsa-mir-6857
- hsa-mir-933
- hsa-mir-7-1
- hsa-mir-3614
- hsa-mir-4707
- hsa-mir-1278
- hsa-mir-6783
- hsa-mir-1304
- hsa-mir-3662
- hsa-mir-5000
- hsa-mir-3138
- hsa-mir-6797
- hsa-mir-6840
- hsa-mir-1292
